# Sarcoidosis, Pulmonary

Organism: Homo sapiens
Source: Harmonizome dataset DisGeNET Gene-Disease Associations
Set type: disease
Association: gene-disease associations curated from genetic association studies
Measurement: genetic association by data aggregation from genome-wide association and other genetic association studies

Genes (77):
- ACE (angiotensin I converting enzyme)
- ACE2 (angiotensin converting enzyme 2)
- ACKR4 (atypical chemokine receptor 4)
- ADAM9 (ADAM metallopeptidase domain 9)
- ADAMDEC1 (ADAM like decysin 1)
- AKT1 (AKT serine/threonine kinase 1)
- ANXA1 (annexin A1)
- BDNF (brain derived neurotrophic factor)
- BTNL2 (butyrophilin like 2)
- CCL18 (C-C motif chemokine ligand 18)
- CCL19 (C-C motif chemokine ligand 19)
- CCL3 (C-C motif chemokine ligand 3)
- CCL5 (C-C motif chemokine ligand 5)
- CCN2 (cellular communication network factor 2)
- CCR5 (C-C motif chemokine receptor 5)
- CCR8 (C-C motif chemokine receptor 8)
- CD14 (CD14 molecule)
- CDKN1A (cyclin dependent kinase inhibitor 1A)
- CEL (carboxyl ester lipase)
- CMA1 (chymase 1)
- CSF2 (colony stimulating factor 2)
- CUL9 (cullin 9)
- CXCL10 (C-X-C motif chemokine ligand 10)
- CXCL5 (C-X-C motif chemokine ligand 5)
- CXCR3 (C-X-C motif chemokine receptor 3)
- CXCR4 (C-X-C motif chemokine receptor 4)
- DDR1 (discoidin domain receptor tyrosine kinase 1)
- EGR1 (early growth response 1)
- GC (GC vitamin D binding protein)
- GPR162 (G protein-coupled receptor 162)
- GREM1 (gremlin 1, DAN family BMP antagonist)
- HLA-DQA1 (major histocompatibility complex, class II, DQ alpha 1)
- HLA-DQB1 (major histocompatibility complex, class II, DQ beta 1)
- HLA-DRB1 (major histocompatibility complex, class II, DR beta 1)
- HLA-DRB3 (major histocompatibility complex, class II, DR beta 3)
- ICOSLG (inducible T cell costimulator ligand)
- IFNG (interferon gamma)
- IGF1 (insulin like growth factor 1)
- IL13 (interleukin 13)
- IL17A (interleukin 17A)
- IL18 (interleukin 18)
- IL1A (interleukin 1 alpha)
- IL1B (interleukin 1 beta)
- IL2 (interleukin 2)
- IL2RA (interleukin 2 receptor subunit alpha)
- IL33 (interleukin 33)
- IL6 (interleukin 6)
- ING4 (inhibitor of growth family member 4)
- IRF4 (interferon regulatory factor 4)
- ISG20 (interferon stimulated exonuclease gene 20)
- ITGAE (integrin subunit alpha E)
- LOC102723996 (ICOS ligand)
- MMP12 (matrix metallopeptidase 12)
- MT-CO2 (mitochondrially encoded cytochrome c oxidase II)
- NCAM1 (neural cell adhesion molecule 1)
- NFKBIA (NFKB inhibitor alpha)
- NGF (nerve growth factor)
- NOD2 (nucleotide binding oligomerization domain containing 2)
- PARP9 (poly(ADP-ribose) polymerase family member 9)
- PIK3CA (phosphatidylinositol-4,5-bisphosphate 3-kinase catalytic subunit alpha)
- PIK3CB (phosphatidylinositol-4,5-bisphosphate 3-kinase catalytic subunit beta)
- PIK3CD (phosphatidylinositol-4,5-bisphosphate 3-kinase catalytic subunit delta)
- PIK3CG (phosphatidylinositol-4,5-bisphosphate 3-kinase catalytic subunit gamma)
- PPARG (peroxisome proliferator activated receptor gamma)
- PTGS2 (prostaglandin-endoperoxide synthase 2)
- PTK2B (protein tyrosine kinase 2 beta)
- RBM45 (RNA binding motif protein 45)
- SLC12A9 (solute carrier family 12 member 9)
- SLC27A5 (solute carrier family 27 member 5)
- SMUG1 (single-strand-selective monofunctional uracil-DNA glycosylase 1)
- TAC1 (tachykinin precursor 1)
- TLR2 (toll like receptor 2)
- TLR3 (toll like receptor 3)
- TLR4 (toll like receptor 4)
- TNF (tumor necrosis factor)
- TYK2 (tyrosine kinase 2)
- VEGFA (vascular endothelial growth factor A)

Link: https://www.disgenet.org/browser/0/1/0/C0036205
